GLIS3 (GLIS family zinc finger 3)
Homo sapiens, ChEA3 tissue library, cervix

Content: genes co-expressed with the factor in samples of this tissue

Co-expressed genes (300):
CYFIP2, NLRP1, SNED1, LUZP2, ALX4, PLEKHH1, SCARA5, ALPL, COX6B2, KANK4, PCOLCE, TBXT, PCDH17, OLFM1, MTRNR2L11, EPHA7, MTRNR2L4, NECTIN4-AS1, TMED11P, PLCB4, RFLNB, SLC7A11, SEMA3A, FNDC9, DNM1,
P4HA3, COL25A1, LIX1L, MTRNR2L6, FAXDC2, RP11-21I4.3, KCNQ1, RP11-235P11.1, NAA11, OSBPL10, MCF2L, NEGR1, AACSP1, ITGBL1, DENND2B, VDAC2P1, PLEKHA2, ZNF587P1, MINDY1, AC131263.1, LSAMP, AC010970.2, ADARB2, KIAA1614, AC007347.1,
TENM1, AC093826.1, ITPRIP, RP11-295B17.6, CPM, RIMS1, CMIP, ADGRG3, TNS2, RP11-777B9.5, HECW1, AC090154.1, TRIM4, KIF26B, FAM106DP, TUSC3, F10, CREB3L2, AC008914.1, ANK1, PRKCE, NNT, PRKCZ, OR2AE1, TNKS,
COL16A1, PCDHB8, ALPI, SPDYE2B, AL691477.1, AC073657.1, SLC8A3, CDC50CP, RP11-49I11.2, ELP2, AL132640.1, AGAP1, NDUFB10P1, RPL7AP6, SNX29, DNAH14, RP11-553L6.3, RP11-91K8.4, SPEF2, CLEC20A, PHKG1, H2BC12, TGFB3, AC004824.1, AC004824.2,
BPIFB9P, RP5-1046G13.2, LMX1A, TSPAN18, PARD3B, EXOC4, SEC24A, RP11-1212A22.8, SHF, PCDHB12, AC008759.1, CHMP1B2P, ADGRA2, SH2D2A, ABI3BP, HTT, CFAP74, EPHA5, RP11-75N20.2, CLGN, BNIPL, EFHD1, TMEM190, OVCH1, RASA4,
EVA1C, PLEKHM3, GSTO2, LCT, RP11-486O13.3, AC007559.1, CR2, CMKLR2, GS1-124K5.10, PCID2, RP11-567B20.2, KCNG1, MYOC, RCC2P7, H2BC18, TCF7, RP11-392A14.9, LGALS9, SLC2A13, KRT8P40, RP5-1155K23.4, CCR12P, ACOT12, CH17-472G23.2, FAM117B,
STAC3, CTD-2105E13.6, SPATA31G1, RP11-769N21.2, PCDHB15, OR5M14P, IFNA4, EMX1, NAT8B, RP11-639E23.1, ALDH1L2, H2BC14, RP11-203I16.7, AK3P5, KCND3, VPS35L, H2BC12L, ADCY5, CLEC18C, RCC2P8, TCF12, DAZAP2P1, RP11-294L11.1, GRTP1, COP1P1,
METRNL, GS1-124K5.9, IFNWP15, RP11-354B3.1, AC079305.5, MYRF, MTRNR2L8, TPRKBP1, RP11-65N13.6, SLC4A4, SYF2P2, BICD1P1, YTHDF2P1, KLF9, UBE2CP3, NATP, PRR13P4, CPT2, SLCO1C1, H2BC21, PRR13P2, GHSR, RP11-383B24.3, PIGPP2, JADE2,
CACNB4, CTA-313A17.5, TMCO2, ACO1, AC079354.6, RANP5, C8B, TMEM247, WHAMMP3, CARD14, SNX19, RP11-435I10.5, RBMS2, DYDC1, RP11-242C24.3, H2BC17, ALKAL2, SLC16A14, PGM2L1, EFCAB9, CNTN2, CEP68, TBC1D1, VTI1BP1, ANKLE1,
AC064836.3, AC009060.1, H4C4, RP11-49I11.3, OR5AU1, KCNU1, CCDC28B, CHMP1B, SEPTIN5, RP11-391L3.5, RP11-274J15.2, TGM6, RP11-46D6.4, DPYD, GOLGA8R, RP11-472E5.3, SMLR1, NPM1P49, RFKP2, SLC22A4, NAALADL1, DIPK1A, SNAPC5, GARIN2, MTCO2P5,
PHOX2B, CGNL1, P3H3, RPS16P5, ADGRG1, AC010522.1, RHOBTB3, UBOX5, IRS4, KLB, PCDHB13, MTCYBP11, FHL2, MTRNR2L1, PPP1R1C, RP11-167N4.4, TKTL2, CELA2B, RP11-215P8.1, KRT18P7, MTCO1P46, AL162151.3, LDLRAD4, RP3-468K18.7, GTF2IRD1,
RP11-9J18.1, RAPSN, AC005086.3, RP1-228P16.7, GABRR1, RP11-359B20.5, RPS2P1, CTC-308K20.4, ACOT11, H2AZP1, RP11-642E20.3, IFNWP9, MTRNR2L10, CTD-2233C11.3, RP11-597M17.3, KRT18P29, AC017028.1, SKI, AC011043.1, RP11-666A8.11, RP11-618M23.1, WIPF1, NXPE2P1, IFNA16, TMED6
